Gene list: PMC2834863__F1
Species: Homo sapiens
Database: Harmonizome dataset PFOCR Pathway Figure Associations 2024
Description: Transforming growth factor beta (TGFB) and inflammation in cancer (Pathway Figure Optical Character Recognition, )
Study: PMC2834863
Link: https://pfocr.wikipathways.org/figures/PMC2834863__F1.html
Set type: pathway
Association: protein-pathway associations extracted from figures in published literature
Measurement: association by literature curation

Genes (15):
SMURF1 PLG RHO SMAD7 SMAD1 SMAD5 TRAF6 SKI STRAP SMAD4 DAXX MAP3K1 SMAD2 CDC42 SMAD3
